proepicardium cell migration involved in pericardium morphogenesis
Macaca mulatta, Gene Ontology annotations

The coordinated movement of a mesenchymal proepicardial cell to the surface of the developing heart.

Identifier: GO:0003345
Parent terms: is a cell migration involved in heart development; part of pericardium morphogenesis
Aspect: biological process
Evidence codes: IEA electronic annotation

Genes annotated directly (1):
- FLRT3 (fibronectin leucine rich transmembrane protein 3): involved in, IEA
